Organism: Nakaseomyces glabratus CBS 138
Source: Candida Genome Database phenotype annotations

Genes whose perturbation gives this phenotype (2):
- ARO8 (bifunctional 2-aminoadipate transaminase/aromatic-amino-acid:2-oxoglutarate transaminase): null, haploid, classical genetics PMID:24728193
- GLN3 (nitrogen-responsive transcriptional regulator GLN3): null, haploid, classical genetics PMID:33879640

Phenotype: utilization of nitrogen source: decreased (histidine)
Parent terms: is a utilization of nitrogen source: decreased
